# Anaplastic Large Cell Lymphoma, ALK-Positive

Organism: Homo sapiens
Source: DisGeNET, all sources
Class: Neoplastic Process

Score 0.3 or more (1):
ALK

Score 0.1 to 0.3 (1):
- NPM1 (nucleophosmin 1)

Score below 0.1, mostly text-mined (23):
STAT3, ACVRL1, CTNNB1, MYC, SLPI, ACVR1, BCL2, TNFRSF8, CEBPB, CSNK2A2, FOXM1, JAK3, PKM, SOX2, STAT1, TRBV20OR9-2, TNF, TPM3, TWIST1, EML4, IL22, SALL4, IL21

UMLS: C1332079
